# REXO4 (RNA exonuclease 4)

Organism: Homo sapiens
Source: ChEA3 tissue library, breast
Content: genes co-expressed with the factor in samples of this tissue

Co-expressed genes (300):
WDR5, ENTR1, URM1, RITA1, MRPS12, SLX9, TUFM, MRPS2, RRS1, DDX54, SURF2, DDX28, MCAT, UBAC1, ZNHIT2, MRM3, IMP4, NPM3, ZMYND19, PA2G4, RCC1, TRMT61A, NTMT1, PPM1G, PSMA7,
DCTPP1, STOML2, SLC25A11, RPS19, TWNK, MRPS34, MRM2, ALYREF, FDX2, CCNQ, EMC6, POLE3, SAE1, MRGBP, MRTO4, SDHAF1, CCT7, PDAP1, SAC3D1, PGP, MRPL12, NOP14, PRPF4, FEN1, ENDOG,
YDJC, DOLPP1, EMC8, NOB1, CCDC137, HDHD5, GRPEL1, ZNF593, SSNA1, TIMM29, MRPL16, SAPCD2, DDX49, MRPL9, PES1, RPL7A, CDCA5, C11orf98, PSMC3, SLC25A38, ADISSP, NHP2, FKBPL, BCL2L12, MRPL43,
DKC1, U2AF2, CHLSN, PRELID1, TACO1, RAB35, DDX31, RPUSD2, HNRNPAB, CCDC86, UQCC4, STIP1, FARSA, EIF3B, CDCA4, NDUFA8, PUSL1, PRMT1, MRPL4, MTFP1, MRPS16, MRPL11, SF3B2, SURF6, EIPR1,
MRPS9, CDT1, JAGN1, RPL6, ZNRD2, COA4, UCK1, AP1S1, HMBS, MRPL28, PMPCA, CYC1, SLC27A4, ARPC5L, PSMB7, RAD23B, ECE2, ZDHHC12, POP7, NTHL1, CSTF2, GFER, FIBP, ADRM1, DNPH1,
RPS10, RAN, NDUFB11, AHSA1, PUF60, MRM1, MCRS1, MAPKAP1, UQCC3, UFSP1, NOP16, PDF, COMMD5, PTPMT1, CHCHD1, TMEM177, BNIP1, NELFB, EXOSC5, ZNF511, THOC3, MRPS18A, HSPBP1, KPNB1, HNRNPA0,
AP2S1, ZNF48, CCT3, ALKBH2, PPP1R14B, NELFE, MDH2, PXMP2, RUVBL2, TMEM250, TOMM40, CTU1, DTYMK, KARS1, METTL1, EIF4A1, KEAP1, RPL35, PDCD2L, CCT4, TIMM8A, CCDC43, ECSIT, MRPS26, RPL27,
CHAF1A, TSFM, HMCES, PSMD7, MRPS18B, NR2C2AP, TMEM203, NIP7, HNRNPF, FASTKD4, RPL10A, AHCY, UBE2M, PHF23, RCC1L, EIF5A, FTSJ3, APRT, DPP3, TSR3, MRPS7, DDX27, CFL1, AAMP, RRP36,
FAU, GTF2F1, WDR4, RPS21, KMT5A, APEH, YRDC, HSD17B10, RPS19BP1, CARM1, MRPL46, CCDC124, NAA10, EIF2S1, PSMC1, OVCA2, UNG, MAIP1, EEF2KMT, EDF1, C1orf53, SURF4, NDUFAF2, MIS18A, ZMAT2,
TRAP1, ECI1, SRSF9, HNRNPM, PDRG1, POC1A, TUBA1C, RPS7, CTU2, SMARCB1, RUVBL1, RPL32, GADD45GIP1, RPS23, ERP29, CDK4, ANP32B, MRPL15, MRPL53, NICOL1, MCM2, H2AX, SLC37A4, PINX1, RBM8A,
PRPF19, PPP1CA, XXYLT1, MTA2, CDC25A, AIMP2, NME2, THG1L, SNRPC, EIF3I, SET, NUDC, CHCHD4, NDUFAF8, MED22, YIF1A, AVEN, WDR46, C1QBP, IFRD2, EIF4G1, PPCDC, RPL18A, NUFIP1, PSMD8,
NACC1, PDHA1, SPOUT1, EIF3J, DOHH, ARMC6, SHMT2, ECHS1, PLK1, NDUFB7, RPL24, SNRPD2, RPL36AL, MRPL10, EIF4H, CENPB, DOLK, MVK, RPL13, SPINDOC, HPS6, RANBP1, GPATCH4, TMEM160, FADD
